GOBP_DEFENSE_RESPONSE_TO_FUNGUS
Mus musculus, MSigDB 2026.2.Mm, GO biological process

defense response to fungus

Exact source: GO:0050832

Members (58):
Card9 Nlrp10 Spon2 Zbp1 Bcl10 Spi1 Gapdh Cx3cr1 Clec4d Ang4 Rarres2 Ang2 Ang5 Leap2 Ctsg Ang6 Ang Il17ra Elane Spag11a Clec4a2 Mpo Gpr15lg Npy Clec1a
Tgfb1 Pomc Clec7a Plcg2 Ncf1 Tac1 Cotl1 Defb19 Pla2g5 Vip Cxcl1 Clec4n Il17rc Defb42 Ltf Fam3a Gapdhrt2 Gapdhrt Camp Trim62 Hrg Myo1f Il17a Usp15 Il36rn
Jagn1 Tslp Clec4e Pik3cd Arg1 Hamp Hamp2 App
